# ubiquitin ligase activator activity

Organism: Canis lupus familiaris
Source: Gene Ontology annotations
Aspect: molecular function
Evidence codes: IBA biological aspect of ancestor; IEA electronic annotation

Binds to and increases the activity of a ubiquitin ligase.

Genes annotated directly (2):
- CDC20 (cell division cycle 20): enables, IBA; IEA
- PEX12 (peroxisomal biogenesis factor 12): enables, IBA; IEA

Genes annotated directly: enables, IEA (5):
- CDC20B (cell division cycle 20B)
- FZR1 (fizzy and cell division cycle 20 related 1)
- PIN1 (peptidylprolyl cis/trans isomerase, NIMA-interacting 1)
- SKP1 (S-phase kinase associated protein 1)
- TRIB3 (tribbles pseudokinase 3)

Identifier: GO:1990757
Parent terms: is a ubiquitin-protein transferase activator activity
